CTD Gene-Chemical Interactions
Organism: Homo sapiens
Source: Harmonizome
Chemical-gene interactions curated from literature

FECH, HMOX1, HMOX2, TGFB1 (zinc mesoporphyrin)
SLC22A6 (adipic acid)
ACHE (3-O-tert-butoxycarbonylspectaline)
TOP1, TOP2A (boswellic acid)
CYP3A4 (3-ketocholanoic acid)
DRD1 (1-hydroxy-3-amino-2-pyrrolidone)
MAPK1, MAPK3, OPRM1 (phenylalanyl-cyclo(cysteinyltyrosyl-tryptophyl-ornithyl-threonyl-penicillamine)threoninamide)
MYOD1, PAX3, WWTR1 (IBS008738)
MAPK1, MAPK3 (connective tissue-activating peptide)
FLT1, KDR (3-(5-methyl-2-(2-oxo-1,2-dihydroindol-3-ylidenemethyl)-1H-pyrrol-3-yl)propionic acid)
HSD17B2 (acetoacetyl CoA; A 3-oxoacyl-CoA that results from the formal condensation of the thiol group of coenzyme A with the carboxy group of acetoacetic acid. (Chemical Entities of Biological Interest Ontology, CHEBI_15345))
NR1I2, NR1I3 (1-methyl-2-phenylindole)
IL1B, PTGS2 (prostaglandin I3)
GLS (benzenearsonic acid)
NQO1 (17-amino-17-demethoxygeldanamycin -C2-galactose)
CMA1, CTSG ((2-(5-amino-2-(4-fluorophenyl)-1,6-dihydro-6-oxo-1-pyrimidinyl)-N-(1-((5-methoxycarbonyl-2-benzoxazolyl)carbonyl)-2-phenylethyl)acetamide))
MYC (5,10,15,20-(etra(N-methyl-3-pyridyl))-26,28-diselenasapphyrin chloride)
GLUD1 (methyl isobutyl ketone; A ketone that has formula C6H12O. (Chemical Entities of Biological Interest Ontology, CHEBI_82344))
AKR1C2 (20-alpha-dihydrodydrogesterone)
ACHE, PNPLA6 (Phosphorous Acids)
AGT, FABP1 (2-tetradecylglycidic acid)
DHFR, MPO (syringic acid; An organic molecular entity that has formula C9H10O5. (Chemical Entities of Biological Interest Ontology, CHEBI_68329))
NR1I2 (24-norcholan-2,3,24-tryl-2,3,23-sulfuric acid)
MTF1 (zinc bis(histidinate))
ESR1, ESR2 (benzyl benzoate; A benzoate ester obtained by the formal condensation of benzoic acid with benzyl alcohol. It has been isolated from the plant species of the genus Polyalthia. (Chemical Entities of Biological Interest Ontology, CHEBI_41237))
PDGFB (hirulog-like peptide)
LPL, PPARA (Fibric Acids)
CCNB1, CDC20, GCLC (acetyl-valyl-isoleucyl-aspartyl-aldehyde)
ABCB11 (tetrahydroxy-5-cholan-24-oic acid)
CERK (ceramide 1-phosphate; A ceramide phosphate compound having the phosphate group in the 1-position and an unspecified acyl group atached to the nitrogen atom. (Chemical Entities of Biological Interest Ontology, CHEBI_16197))
